Organism: Rattus norvegicus
Source: Gene Ontology annotations
Aspect: molecular function
Evidence codes: IBA biological aspect of ancestor; IDA direct assay; IEA electronic annotation; ISO sequence orthology

Genes annotated directly (2):
- H6pd (hexose-6-phosphate dehydrogenase (glucose 1-dehydrogenase)): enables, IEA; ISO
- Pgls: enables, IDA PMID:971315; IEA; IBA; ISO

GO term: 6-phosphogluconolactonase activity
Catalysis of the reaction: 6-O-phosphono-D-glucono-1,5-lactone + H2O = 6-phospho-D-gluconate + H+.
Identifier: GO:0017057
Parent terms: is a carboxylic ester hydrolase activity
